Set: MP_THICK_VENTRICULAR_WALL
Species: Mus musculus
Database: MSigDB 2026.2.Mm, Mammalian Phenotype Ontology
Description: increased depth of the cardiac wall of the heart ventricles
Exact source: MP:0002953

Members (106):
- Tonsl (tonsoku-like, DNA repair protein)
- Taco1 (translational activator of mitochondrially encoded cytochrome c oxidase I)
- Bin1 (bridging integrator 1)
- Des (desmin)
- Scn5a (sodium channel, voltage-gated, type V, alpha)
- Cngb3 (cyclic nucleotide gated channel beta 3)
- Prdm4 (PR domain containing 4)
- Mta1 (metastasis associated 1)
- Yipf5 (Yip1 domain family, member 5)
- Iqgap3 (IQ motif containing GTPase activating protein 3)
- Adm (adrenomedullin)
- Cox14 (cytochrome c oxidase assembly protein 14)
- Lbx1 (ladybird homeobox 1)
- Slc2a4 (solute carrier family 2 (facilitated glucose transporter), member 4)
- Eftud2 (elongation factor Tu GTP binding domain containing 2)
- Irak4 (interleukin-1 receptor-associated kinase 4)
- Tmem138 (transmembrane protein 138)
- Cmya5 (cardiomyopathy associated 5)
- Ucp1 (uncoupling protein 1 (mitochondrial, proton carrier))
- Mybpc3 (myosin binding protein C, cardiac)
- Fzd8 (frizzled class receptor 8)
- Fcrl6 (Fc receptor-like 6)
- Creld2 (cysteine-rich with EGF-like domains 2)
- Ap3m2 (adaptor-related protein complex 3, mu 2 subunit)
- Cmtm3 (CKLF-like MARVEL transmembrane domain containing 3)
- Lemd3 (LEM domain containing 3)
- Mmp9 (matrix metallopeptidase 9)
- Mir1a-2 (microRNA 1a-2)
- Bysl (bystin-like)
- Pdgfa (platelet derived growth factor, alpha)
- Pepd (peptidase D)
- Epor (erythropoietin receptor)
- Bud13 (BUD13 homolog)
- Adam17 (a disintegrin and metallopeptidase domain 17)
- E2f6 (E2F transcription factor 6)
- Btbd7 (BTB domain containing 7)
- Atp2a2 (ATPase, Ca++ transporting, cardiac muscle, slow twitch 2)
- Abl1 (Abl proto-oncogene 1, non-receptor tyrosine kinase)
- Rnf41 (ring finger protein 41)
- Mpp3 (membrane protein, palmitoylated 3 (MAGUK p55 subfamily member 3))
- 5430431A17Rik (RIKEN cDNA 5430431A17 gene)
- Ascc1 (activating signal cointegrator 1 complex subunit 1)
- Chd7 (chromodomain helicase DNA binding protein 7)
- Pnmt (phenylethanolamine-N-methyltransferase)
- Sgcg (sarcoglycan, gamma (dystrophin-associated glycoprotein))
- Slc38a7 (solute carrier family 38, member 7)
- Atp1a1 (ATPase, Na+/K+ transporting, alpha 1 polypeptide)
- Srp72 (signal recognition particle 72)
- Slc2a12 (solute carrier family 2 (facilitated glucose transporter), member 12)
- Ecsit (ECSIT signalling integrator)
- Fat3 (FAT atypical cadherin 3)
- Ptcd1 (pentatricopeptide repeat domain 1)
- Dis3l (DIS3 like exosome 3'-5' exoribonuclease)
- Hopx (HOP homeobox)
- Prdm15 (PR domain containing 15)
- Idua (iduronidase, alpha-L)
- Fbxo36 (F-box protein 36)
- Casq2 (calsequestrin 2)
- Cav1 (caveolin 1, caveolae protein)
- Erg (ETS transcription factor)
- Memo1 (mediator of cell motility 1)
- Dmd (dystrophin, muscular dystrophy)
- Wdr27 (WD repeat domain 27)
- Iqcb1 (IQ calmodulin-binding motif containing 1)
- Myh6 (myosin, heavy polypeptide 6, cardiac muscle, alpha)
- Hdac2 (histone deacetylase 2)
- Mir503hg (Mir503, Mir351, and Mir322 host gene)
- Oxa1l (oxidase assembly 1-like)
- Zfp595 (zinc finger protein 595)
- Smtn (smoothelin)
- Ism1 (isthmin 1, angiogenesis inhibitor)
- Arhgef17 (Rho guanine nucleotide exchange factor 17)
- Ndufa6 (NADH:ubiquinone oxidoreductase subunit A6)
- Dkk1 (dickkopf WNT signaling pathway inhibitor 1)
- Epas1 (endothelial PAS domain protein 1)
- Fkbp1b (FK506 binding protein 1b)
- Ryr2 (ryanodine receptor 2, cardiac)
- Epo (erythropoietin)
- Fnip1 (folliculin interacting protein 1)
- Trabd2b (TraB domain containing 2B)
- Rxfp3 (relaxin family peptide receptor 3)
- Ptpn11 (protein tyrosine phosphatase, non-receptor type 11)
- Gpld1 (glycosylphosphatidylinositol specific phospholipase D1)
- Mdh1 (malate dehydrogenase 1, NAD (soluble))
- Cbl (Cbl proto-oncogene)
- Ttn (titin)
- Tnni3 (troponin I, cardiac 3)
- Chd4 (chromodomain helicase DNA binding protein 4)
- Krt1 (keratin 1)
- Leprotl1 (leptin receptor overlapping transcript-like 1)
- Raf1 (Raf1 proto-oncogene, serine/threonine kinase)
- Dhx16 (DEAH-box helicase 16)
- Casp8 (caspase 8)
- Zfp235 (zinc finger protein 235)
- Trex1 (three prime repair exonuclease 1)
- Trip11 (thyroid hormone receptor interactor 11)
- Mthfd2 (methylenetetrahydrofolate dehydrogenase (NAD+ dependent), methenyltetrahydrofolate cyclohydrolase)
- Ltbp4 (latent transforming growth factor beta binding protein 4)
- Lsm1 (LSM1 homolog, mRNA degradation associated)
- Alpk3 (alpha-kinase 3)
- Rit1 (Ras-like without CAAX 1)
- Igf2r (insulin-like growth factor 2 receptor)
- Tnnc1 (troponin C, cardiac/slow skeletal)
- Lamp2 (lysosomal-associated membrane protein 2)
- Cav3 (caveolin 3)
- Igfbp3 (insulin-like growth factor binding protein 3)
